# steatocystoma multiplex

Organism: Danio rerio
Source: Alliance of Genome Resources disease annotations
Evidence codes: IEA electronic annotation

A sebaceous gland disease characterized by the presence of multiple benign sebaceous cysts that has material basis in heterozygous mutation in the KRT17 gene on chromosome 17q21.2.

Associated genes (7):
- krt96 (keratin 96): implicated via orthology, IEA based on KRT17 (Hsa)
- krt97 (keratin 97): implicated via orthology, IEA based on KRT17 (Hsa)
- cyt1 (type I cytokeratin, enveloping layer): implicated via orthology, IEA based on KRT17 (Hsa)
- cyt1l (type I cytokeratin, enveloping layer, like): implicated via orthology, IEA based on KRT17 (Hsa)
- krt91 (keratin 91): implicated via orthology, IEA based on KRT17 (Hsa)
- krt17 (keratin 17): implicated via orthology, IEA based on KRT17 (Hsa)
- krt92 (keratin 92): implicated via orthology, IEA based on KRT17 (Hsa)

Identifier: DOID:0111556
Synonyms: multiple sebaceous cyst; multiple sebaceous cysts
Parent terms: is a pachyonychia congenita; is a sebaceous gland disease
